# HP_HYPEREXTENSIBLE_HAND_JOINTS

Organism: Homo sapiens
Source: MSigDB 2026.2.Hs, Human Phenotype Ontology

Hyperextensible hand joints. The ability of the joints of the hand to move beyond their normal range of motion. [https://orcid.org/0000-0002-0736-9199]

Members (5):
- MOCS3 (molybdenum cofactor synthesis 3)
- RSPRY1 (ring finger and SPRY domain containing 1)
- SON (SON DNA and RNA binding protein)
- SPART (spartin)
- USP9X (ubiquitin specific peptidase 9 X-linked)

Exact source: HP:0005639
